GO term: negative regulation of JNK cascade
Species: Caenorhabditis elegans
Database: Gene Ontology annotations
Description: Any process that stops, prevents, or reduces the frequency, rate or extent of signal transduction mediated by the JNK cascade.
Identifier: GO:0046329
Synonyms: down regulation of JNK cascade; down-regulation of JNK cascade; downregulation of JNK cascade
Parent terms: is a negative regulation of MAPK cascade; is a regulation of JNK cascade
Regulates: negatively regulates JNK cascade
Aspect: biological process
Evidence codes: IDA direct assay; IMP mutant phenotype

Genes annotated directly (2):
- vhp-1 (Tyrosine-protein phosphatase vhp-1;protein-tyrosine-phosphatase): involved in, IDA PMID:15116070; IMP (has input kgb-1) PMID:21670305
- rpm-1 (E3 ubiquitin-protein ligase rpm-1): involved in, IMP (has input kgb-1) PMID:21670305
